GO term: negative regulation of CD4-positive, alpha-beta T cell activation
Species: Macaca mulatta
Database: Gene Ontology annotations
Description: Any process that stops, prevents or reduces the frequency, rate or extent of CD4-positive, alpha-beta T cell activation.
Identifier: GO:2000515
Parent terms: is a negative regulation of alpha-beta T cell activation; is a regulation of CD4-positive, alpha-beta T cell activation
Regulates: negatively regulates CD4-positive, alpha-beta T cell activation
Child terms with annotated genes: negative regulation of CD4-positive, alpha-beta T cell differentiation (15); negative regulation of CD4-positive, alpha-beta T cell proliferation (7)
Aspect: biological process
Evidence codes: IEA electronic annotation

Genes annotated directly (2):
- TWSG1 (twisted gastrulation BMP signaling modulator 1): involved in, IEA
- TARM1 (T cell-interacting, activating receptor on myeloid cells 1): involved in, IEA

Further genes annotated to more specific terms (20):
- ANXA1 (annexin A1)
- ARG2 (arginase 2)
- ASCL2 (achaete-scute family bHLH transcription factor 2)
- CBFB (core-binding factor subunit beta)
- CD274 (CD274 molecule)
- CD69 (CD69 molecule)
- FOXP3 (forkhead box P3)
- IL2 (interleukin 2)
- LOC100427967 (galectin-9)
- LOC106993942 (galectin-9B)
- LOXL3 (lysyl oxidase like 3)
- RC3H1 (ring finger and CCCH-type domains 1)
- RC3H2 (ring finger and CCCH-type domains 2)
- RUNX3 (RUNX family transcription factor 3)
- SMAD7 (SMAD family member 7)
- SOCS5 (suppressor of cytokine signaling 5)
- STAT5A (signal transducer and activator of transcription 5A)
- TBX21 (T-box transcription factor 21)
- VSIR (V-set immunoregulatory receptor)
- ZC3H12A (zinc finger CCCH-type containing 12A)
